Structure: Steno's duct
Species: Mus musculus
Database: Alliance of Genome Resources curated wild-type expression
Identifier: EMAPA:38119
Parent terms: part of Steno's gland
Aspect: anatomical structure

Genes expressed here (1):
- Fgfr2 (fibroblast growth factor receptor 2): (TS22, RNA in situ) PMID:27590203
